# HP_ABNORMALITY_OF_THE_URACHUS

Organism: Homo sapiens
Source: MSigDB 2026.2.Hs, Human Phenotype Ontology

Abnormality of the urachus. Abnormality of the urachus. [https://orcid.org/0000-0002-0736-9199]

Members (5):
G6PC3, ITGAV, MYRF, NDUFB8, RAC2

Exact source: HP:0010478
